Organism: Homo sapiens
Source: miEAA, GO Annotations indirect mature

microRNAs (868):
hsa-miR-4535, hsa-miR-297, hsa-miR-181c-5p, hsa-miR-127-3p, hsa-miR-548am-3p, hsa-miR-548j-3p, hsa-miR-4735-3p, hsa-miR-6736-3p, hsa-miR-4524b-5p, hsa-miR-4330, hsa-miR-6808-5p, hsa-miR-196b-5p, hsa-miR-511-3p, hsa-miR-6743-5p, hsa-miR-548s, hsa-miR-3675-3p, hsa-miR-6778-5p, hsa-miR-664b-3p, hsa-miR-130b-5p, hsa-miR-548ar-3p, hsa-miR-8087, hsa-miR-650, hsa-miR-503-5p, hsa-miR-329-5p, hsa-miR-6810-3p,
hsa-miR-10a-5p, hsa-miR-323a-3p, hsa-miR-3618, hsa-miR-6846-5p, hsa-miR-371b-5p, hsa-miR-490-5p, hsa-miR-663b, hsa-miR-3661, hsa-miR-520h, hsa-miR-3918, hsa-miR-210-3p, hsa-miR-516a-3p, hsa-miR-6763-3p, hsa-miR-889-3p, hsa-miR-6509-3p, hsa-miR-4768-3p, hsa-miR-505-5p, hsa-miR-6876-5p, hsa-miR-26a-5p, hsa-miR-6753-5p, hsa-miR-486-3p, hsa-miR-7843-3p, hsa-miR-6797-5p, hsa-miR-423-5p, hsa-miR-8055,
hsa-miR-19a-3p, hsa-miR-8077, hsa-miR-29a-3p, hsa-miR-548a-3p, hsa-miR-320e, hsa-miR-4703-5p, hsa-miR-1470, hsa-miR-1825, hsa-miR-628-3p, hsa-miR-6864-3p, hsa-miR-4651, hsa-miR-4520-3p, hsa-miR-4487, hsa-miR-6801-3p, hsa-miR-6730-5p, hsa-miR-518e-5p, hsa-miR-27a-5p, hsa-miR-148a-3p, hsa-miR-658, hsa-miR-196a-5p, hsa-miR-892c-3p, hsa-miR-548p, hsa-miR-320a-3p, hsa-miR-3123, hsa-miR-4488,
hsa-miR-4662b, hsa-miR-7108-5p, hsa-miR-4733-5p, hsa-miR-5006-5p, hsa-miR-1252-5p, hsa-miR-627-3p, hsa-miR-496, hsa-miR-579-3p, hsa-miR-335-5p, hsa-miR-18a-3p, hsa-miR-652-3p, hsa-miR-8057, hsa-miR-4697-5p, hsa-miR-5010-3p, hsa-miR-362-3p, hsa-miR-6783-3p, hsa-miR-4707-5p, hsa-miR-4755-5p, hsa-miR-16-5p, hsa-miR-5589-5p, hsa-miR-9-5p, hsa-miR-7151-3p, hsa-miR-4716-5p, hsa-miR-203a-3p, hsa-miR-103a-2-5p,
hsa-miR-3937, hsa-miR-1297, hsa-miR-2467-3p, hsa-miR-4708-3p, hsa-miR-3908, hsa-miR-3666, hsa-miR-671-3p, hsa-miR-6734-3p, hsa-miR-122-5p, hsa-miR-4252, hsa-miR-377-5p, hsa-miR-6805-3p, hsa-miR-4736, hsa-miR-10b-5p, hsa-miR-6862-3p, hsa-miR-2053, hsa-miR-3184-5p, hsa-miR-367-5p, hsa-miR-567, hsa-miR-21-5p, hsa-miR-1285-3p, hsa-miR-4679, hsa-miR-449b-3p, hsa-miR-99a-5p, hsa-miR-6758-5p,
hsa-miR-518d-5p, hsa-miR-30b-5p, hsa-miR-6825-5p, hsa-miR-30d-5p, hsa-miR-378a-3p, hsa-miR-4726-5p, hsa-miR-8073, hsa-let-7f-1-3p, hsa-miR-520d-5p, hsa-miR-3152-3p, hsa-miR-3187-5p, hsa-miR-877-5p, hsa-miR-216a-3p, hsa-miR-4522, hsa-miR-32-3p, hsa-miR-1273h-5p, hsa-let-7a-3p, hsa-miR-7161-5p, hsa-miR-4753-3p, hsa-miR-6888-3p, hsa-miR-619-5p, hsa-miR-4656, hsa-miR-30a-5p, hsa-let-7c-3p, hsa-miR-517-5p,
hsa-miR-6792-3p, hsa-miR-30b-3p, hsa-miR-6793-3p, hsa-miR-6826-5p, hsa-miR-1226-3p, hsa-miR-300, hsa-miR-154-5p, hsa-miR-6077, hsa-miR-183-5p, hsa-miR-6721-5p, hsa-miR-6506-5p, hsa-miR-6807-5p, hsa-miR-130a-3p, hsa-miR-4676-5p, hsa-miR-3925-5p, hsa-miR-4464, hsa-miR-128-3p, hsa-miR-1253, hsa-miR-140-3p, hsa-miR-6847-5p, hsa-miR-6507-5p, hsa-miR-4709-3p, hsa-miR-25-3p, hsa-miR-548az-5p, hsa-miR-6800-3p,
hsa-miR-221-5p, hsa-miR-6883-5p, hsa-miR-520a-3p, hsa-miR-301b-3p, hsa-miR-6890-3p, hsa-miR-4257, hsa-miR-18b-5p, hsa-miR-1250-3p, hsa-miR-4763-3p, hsa-miR-520f-3p, hsa-miR-106b-3p, hsa-miR-1913, hsa-miR-519a-3p, hsa-miR-4306, hsa-miR-4524a-5p, hsa-miR-4786-3p, hsa-miR-7851-3p, hsa-miR-524-5p, hsa-miR-4685-5p, hsa-miR-592, hsa-miR-6779-5p, hsa-miR-519b-3p, hsa-miR-4310, hsa-miR-6778-3p, hsa-miR-504-5p,
hsa-miR-5195-3p, hsa-miR-215-3p, hsa-miR-3160-3p, hsa-miR-6780a-3p, hsa-miR-1343-5p, hsa-miR-142-3p, hsa-miR-144-3p, hsa-miR-589-3p, hsa-miR-4659b-3p, hsa-miR-6791-3p, hsa-miR-6894-5p, hsa-miR-612, hsa-miR-660-3p, hsa-miR-575, hsa-miR-140-5p, hsa-miR-935, hsa-miR-1249-5p, hsa-miR-152-3p, hsa-miR-499b-3p, hsa-miR-6851-5p, hsa-miR-103a-3p, hsa-miR-570-3p, hsa-miR-93-5p, hsa-miR-1251-5p, hsa-miR-15a-5p,
hsa-miR-17-5p, hsa-miR-6891-5p, hsa-miR-519c-3p, hsa-miR-106a-5p, hsa-miR-7845-5p, hsa-miR-676-5p, hsa-miR-4799-5p, hsa-miR-5189-3p, hsa-miR-607, hsa-miR-6515-5p, hsa-miR-4778-3p, hsa-miR-219b-3p, hsa-miR-495-3p, hsa-miR-4695-3p, hsa-miR-1207-5p, hsa-miR-593-5p, hsa-miR-4704-5p, hsa-miR-4279, hsa-miR-4518, hsa-miR-6758-3p, hsa-miR-92b-3p, hsa-let-7e-5p, hsa-miR-513c-5p, hsa-miR-4671-3p, hsa-miR-6875-3p,
hsa-miR-6734-5p, hsa-miR-204-5p, hsa-miR-4728-5p, hsa-miR-409-3p, hsa-miR-924, hsa-miR-4436b-5p, hsa-miR-3664-5p, hsa-miR-548ac, hsa-miR-107, hsa-miR-4691-5p, hsa-miR-6516-5p, hsa-miR-302e, hsa-miR-940, hsa-miR-377-3p, hsa-miR-4474-5p, hsa-miR-1305, hsa-miR-372-3p, hsa-miR-6082, hsa-miR-381-3p, hsa-miR-363-3p, hsa-miR-4524a-3p, hsa-miR-3177-3p, hsa-miR-548x-5p, hsa-miR-4668-5p, hsa-miR-4776-3p,
hsa-miR-216a-5p, hsa-miR-372-5p, hsa-miR-548u, hsa-miR-4719, hsa-miR-6852-3p, hsa-miR-373-5p, hsa-miR-1914-3p, hsa-miR-4676-3p, hsa-miR-23b-3p, hsa-miR-4643, hsa-miR-6840-3p, hsa-miR-4717-3p, hsa-miR-6843-3p, hsa-miR-744-3p, hsa-miR-4448, hsa-miR-365a-3p, hsa-miR-4307, hsa-miR-6760-3p, hsa-miR-105-5p, hsa-miR-523-5p, hsa-miR-3190-5p, hsa-miR-4638-5p, hsa-miR-340-5p, hsa-miR-151a-5p, hsa-miR-143-5p,
hsa-miR-520g-5p, hsa-miR-4755-3p, hsa-miR-196a-3p, hsa-miR-548x-3p, hsa-miR-646, hsa-miR-544a, hsa-miR-580-3p, hsa-miR-6761-5p, hsa-miR-562, hsa-miR-5000-5p, hsa-miR-27b-3p, hsa-miR-4724-5p, hsa-miR-520b-3p, hsa-miR-365b-3p, hsa-miR-19b-3p, hsa-miR-23a-3p, hsa-miR-382-5p, hsa-miR-186-5p, hsa-miR-4634, hsa-miR-1910-3p, hsa-miR-548at-5p, hsa-miR-4761-5p, hsa-miR-125a-3p, hsa-miR-6074, hsa-miR-433-3p,
hsa-miR-6511b-3p, hsa-miR-1276, hsa-miR-7107-5p, hsa-miR-4645-5p, hsa-miR-6780a-5p, hsa-miR-6752-3p, hsa-miR-5693, hsa-miR-661, hsa-miR-4644, hsa-miR-8085, hsa-miR-150-5p, hsa-miR-212-5p, hsa-miR-6873-5p, hsa-miR-4283, hsa-miR-3672, hsa-miR-637, hsa-miR-3976, hsa-miR-1306-5p, hsa-miR-4688, hsa-miR-7153-5p, hsa-miR-6132, hsa-miR-7847-3p, hsa-miR-1182, hsa-miR-1277-5p, hsa-miR-548au-3p,
hsa-miR-215-5p, hsa-miR-3922-5p, hsa-miR-197-3p, hsa-miR-32-5p, hsa-miR-199a-5p, hsa-miR-99b-5p, hsa-miR-4653-3p, hsa-miR-3658, hsa-miR-135a-5p, hsa-miR-3135a, hsa-miR-16-1-3p, hsa-miR-548d-5p, hsa-miR-6504-3p, hsa-miR-4301, hsa-miR-520d-3p, hsa-miR-30e-5p, hsa-miR-4793-3p, hsa-miR-615-3p, hsa-miR-548ah-3p, hsa-miR-5587-3p, hsa-miR-3611, hsa-miR-4700-5p, hsa-miR-3689b-3p, hsa-miR-4666a-3p, hsa-miR-4667-3p,
hsa-miR-6788-5p, hsa-miR-497-5p, hsa-miR-29b-2-5p, hsa-miR-30c-5p, hsa-miR-520g-3p, hsa-miR-6086, hsa-miR-3916, hsa-miR-3150a-3p, hsa-miR-139-5p, hsa-miR-631, hsa-miR-3942-5p, hsa-miR-4292, hsa-miR-5582-5p, hsa-miR-6731-5p, hsa-miR-711, hsa-miR-5699-5p, hsa-miR-98-5p, hsa-miR-4271, hsa-miR-224-3p, hsa-miR-100-5p, hsa-miR-520e-3p, hsa-miR-376a-3p, hsa-miR-6836-5p, hsa-miR-193a-5p, hsa-miR-498-5p,
hsa-miR-6511a-3p, hsa-miR-5003-3p, hsa-miR-526b-3p, hsa-miR-6868-5p, hsa-miR-4772-3p, hsa-miR-2115-5p, hsa-miR-181b-5p, hsa-miR-324-3p, hsa-miR-543, hsa-miR-6501-3p, hsa-miR-181d-5p, hsa-let-7b-5p, hsa-miR-765, hsa-miR-132-5p, hsa-miR-1303, hsa-miR-4269, hsa-miR-3942-3p, hsa-miR-129-5p, hsa-miR-302d-3p, hsa-miR-4640-5p, hsa-miR-375-3p, hsa-miR-5089-5p, hsa-miR-4707-3p, hsa-miR-6720-5p, hsa-miR-302b-3p,
hsa-miR-6809-3p, hsa-miR-8485, hsa-miR-5186, hsa-miR-6764-5p, hsa-miR-4694-3p, hsa-miR-1252-3p, hsa-miR-5590-5p, hsa-miR-103b, hsa-miR-223-5p, hsa-miR-6766-5p, hsa-miR-23c, hsa-miR-379-3p, hsa-miR-6715b-5p, hsa-miR-5582-3p, hsa-miR-6802-3p, hsa-miR-3914, hsa-miR-6749-3p, hsa-miR-4282, hsa-miR-5692a, hsa-miR-548az-3p, hsa-miR-4773, hsa-miR-4731-3p, hsa-miR-587, hsa-miR-6856-3p, hsa-miR-4667-5p,
hsa-miR-4721, hsa-miR-218-5p, hsa-miR-4714-3p, hsa-miR-4768-5p, hsa-miR-653-5p, hsa-miR-376b-3p, hsa-miR-148b-3p, hsa-miR-525-5p, hsa-miR-4802-5p, hsa-miR-877-3p, hsa-miR-1233-5p, hsa-miR-759, hsa-miR-1234-3p, hsa-miR-6833-3p, hsa-miR-92a-3p, hsa-miR-4758-3p, hsa-miR-182-5p, hsa-miR-2113, hsa-miR-33a-5p, hsa-miR-200c-3p, hsa-miR-656-3p, hsa-miR-7114-5p, hsa-miR-1915-3p, hsa-miR-3185, hsa-miR-6826-3p,
hsa-miR-448, hsa-miR-492, hsa-miR-6512-3p, hsa-miR-548bb-3p, hsa-miR-7162-5p, hsa-miR-9-3p, hsa-miR-5194, hsa-miR-141-3p, hsa-miR-6882-5p, hsa-miR-6794-5p, hsa-miR-6859-5p, hsa-miR-302f, hsa-miR-26b-5p, hsa-miR-96-5p, hsa-miR-4290, hsa-miR-190a-3p, hsa-miR-582-3p, hsa-miR-1257, hsa-miR-802, hsa-miR-873-3p, hsa-miR-3189-5p, hsa-miR-370-3p, hsa-miR-1208, hsa-miR-466, hsa-miR-4659a-5p,
hsa-let-7b-3p, hsa-miR-6499-3p, hsa-miR-4426, hsa-miR-483-3p, hsa-miR-3928-3p, hsa-miR-616-5p, hsa-miR-22-3p, hsa-miR-7154-3p, hsa-miR-558, hsa-miR-4748, hsa-miR-1237-5p, hsa-miR-1912-3p, hsa-miR-484, hsa-miR-3125, hsa-miR-449b-5p, hsa-miR-6757-5p, hsa-miR-4473, hsa-miR-4673, hsa-miR-4524b-3p, hsa-miR-3925-3p, hsa-miR-7112-5p, hsa-miR-4311, hsa-miR-522-5p, hsa-miR-2278, hsa-miR-4693-5p,
hsa-miR-4647, hsa-miR-1468-3p, hsa-miR-93-3p, hsa-miR-6848-3p, hsa-miR-122b-5p, hsa-miR-7106-5p, hsa-miR-6864-5p, hsa-miR-4537, hsa-miR-588, hsa-miR-338-5p, hsa-miR-4677-3p, hsa-miR-424-5p, hsa-miR-454-3p, hsa-miR-4725-3p, hsa-miR-205-5p, hsa-miR-153-3p, hsa-miR-548f-5p, hsa-miR-548t-5p, hsa-miR-224-5p, hsa-miR-4328, hsa-miR-146b-5p, hsa-miR-3934-5p, hsa-miR-6895-5p, hsa-miR-3617-3p, hsa-miR-3681-3p,
hsa-miR-4659b-5p, hsa-miR-449a, hsa-miR-3909, hsa-miR-6861-3p, hsa-miR-3126-5p, hsa-miR-6873-3p, hsa-miR-493-5p, hsa-miR-199a-3p, hsa-miR-648, hsa-miR-28-5p, hsa-miR-4722-5p, hsa-miR-5006-3p, hsa-miR-885-5p, hsa-miR-216b-5p, hsa-miR-532-3p, hsa-miR-6514-5p, hsa-miR-4743-5p, hsa-miR-8066, hsa-miR-548h-3p, hsa-miR-6789-3p, hsa-miR-301a-3p, hsa-miR-512-3p, hsa-miR-4295, hsa-miR-4277, hsa-miR-7853-5p,
hsa-miR-373-3p, hsa-miR-4468, hsa-miR-548f-3p, hsa-miR-4783-3p, hsa-miR-6509-5p, hsa-miR-520c-3p, hsa-miR-95-5p, hsa-miR-526a-5p, hsa-miR-222-3p, hsa-miR-1295b-3p, hsa-miR-520a-5p, hsa-miR-499a-3p, hsa-miR-4512, hsa-miR-30c-2-3p, hsa-miR-6780b-5p, hsa-miR-665, hsa-miR-33a-3p, hsa-miR-4465, hsa-miR-671-5p, hsa-miR-582-5p, hsa-miR-550b-3p, hsa-miR-5590-3p, hsa-miR-3187-3p, hsa-miR-7703, hsa-miR-595,
hsa-miR-24-3p, hsa-miR-181a-5p, hsa-miR-3671, hsa-miR-6089, hsa-miR-5691, hsa-miR-20a-5p, hsa-miR-3926, hsa-miR-7157-5p, hsa-miR-4800-5p, hsa-miR-767-5p, hsa-miR-320c, hsa-miR-221-3p, hsa-miR-1307-3p, hsa-miR-4659a-3p, hsa-miR-6791-5p, hsa-miR-545-3p, hsa-miR-6875-5p, hsa-miR-451b, hsa-miR-133b, hsa-miR-6507-3p, hsa-miR-600, hsa-miR-4753-5p, hsa-miR-4797-5p, hsa-miR-331-3p, hsa-miR-155-5p,
hsa-miR-942-5p, hsa-miR-126-3p, hsa-miR-7849-3p, hsa-miR-939-3p, hsa-miR-6783-5p, hsa-miR-186-3p, hsa-miR-548z, hsa-miR-455-3p, hsa-miR-519c-5p, hsa-miR-125b-5p, hsa-miR-6836-3p, hsa-miR-203b-3p, hsa-miR-4446-5p, hsa-miR-6800-5p, hsa-miR-6785-5p, hsa-miR-34c-3p, hsa-miR-3622a-3p, hsa-miR-4699-5p, hsa-miR-200b-5p, hsa-miR-1-3p, hsa-miR-106a-3p, hsa-miR-4272, hsa-miR-4663, hsa-miR-488-3p, hsa-miR-1271-5p,
hsa-miR-8089, hsa-miR-6741-3p, hsa-miR-514b-5p, hsa-miR-6763-5p, hsa-miR-4733-3p, hsa-miR-4286, hsa-miR-519d-3p, hsa-miR-27a-3p, hsa-miR-6867-5p, hsa-miR-4633-5p, hsa-miR-4435, hsa-miR-100-3p, hsa-miR-4693-3p, hsa-miR-5694, hsa-miR-138-5p, hsa-miR-34a-3p, hsa-miR-205-3p, hsa-miR-6849-3p, hsa-miR-548aj-3p, hsa-miR-302a-3p, hsa-miR-3174, hsa-miR-548aj-5p, hsa-miR-4691-3p, hsa-miR-1266-5p, hsa-miR-4766-5p,
hsa-miR-4761-3p, hsa-miR-217-5p, hsa-miR-939-5p, hsa-miR-3692-3p, hsa-miR-4695-5p, hsa-miR-371a-5p, hsa-miR-6165, hsa-miR-6715a-3p, hsa-miR-200a-5p, hsa-miR-6782-5p, hsa-miR-139-3p, hsa-miR-6824-5p, hsa-miR-145-5p, hsa-miR-4474-3p, hsa-miR-3924, hsa-miR-1304-3p, hsa-miR-3173-3p, hsa-miR-548aq-3p, hsa-miR-3127-5p, hsa-miR-4533, hsa-miR-4687-5p, hsa-miR-3175, hsa-miR-520c-5p, hsa-miR-34c-5p, hsa-miR-3064-3p,
hsa-miR-5007-5p, hsa-miR-302b-5p, hsa-miR-106b-5p, hsa-miR-873-5p, hsa-miR-1827, hsa-miR-608, hsa-miR-6756-5p, hsa-miR-4640-3p, hsa-miR-3120-5p, hsa-miR-3689c, hsa-miR-199b-5p, hsa-miR-500b-3p, hsa-miR-518f-5p, hsa-miR-4423-3p, hsa-miR-195-5p, hsa-miR-522-3p, hsa-let-7a-5p, hsa-miR-6837-5p, hsa-miR-320b, hsa-miR-6852-5p, hsa-miR-149-5p, hsa-miR-4438, hsa-miR-3156-3p, hsa-miR-542-3p, hsa-miR-6856-5p,
hsa-miR-4495, hsa-miR-130a-5p, hsa-miR-486-5p, hsa-miR-548ae-3p, hsa-miR-342-3p, hsa-miR-3188, hsa-miR-6784-3p, hsa-miR-548ah-5p, hsa-miR-452-5p, hsa-miR-6878-5p, hsa-miR-3177-5p, hsa-miR-6771-3p, hsa-miR-6848-5p, hsa-miR-34a-5p, hsa-miR-98-3p, hsa-miR-5189-5p, hsa-miR-4701-5p, hsa-miR-548g-5p, hsa-miR-3612, hsa-miR-6832-3p, hsa-miR-4664-5p, hsa-miR-766-3p, hsa-miR-335-3p, hsa-miR-8082, hsa-miR-1229-3p,
hsa-miR-7-5p, hsa-miR-548e-3p, hsa-miR-339-3p, hsa-miR-331-5p, hsa-miR-6501-5p, hsa-miR-134-3p, hsa-miR-519b-5p, hsa-miR-4779, hsa-miR-4796-3p, hsa-miR-125b-1-3p, hsa-miR-1295b-5p, hsa-miR-155-3p, hsa-miR-4476, hsa-miR-206, hsa-miR-4323, hsa-miR-30c-1-3p, hsa-miR-146a-5p, hsa-miR-8071, hsa-miR-3613-3p, hsa-miR-6893-5p, hsa-miR-324-5p, hsa-miR-135b-5p, hsa-miR-3615, hsa-miR-5011-5p, hsa-miR-3622b-3p,
hsa-miR-6069, hsa-miR-597-5p, hsa-miR-4789-3p, hsa-miR-4776-5p, hsa-miR-4284, hsa-miR-548d-3p, hsa-miR-142-5p, hsa-miR-3163, hsa-miR-494-3p, hsa-miR-7-2-3p, hsa-miR-6787-3p, hsa-miR-137-3p, hsa-miR-3915, hsa-miR-1914-5p, hsa-miR-548c-3p, hsa-miR-136-5p, hsa-miR-5188, hsa-miR-5688, hsa-miR-25-5p, hsa-miR-328-3p, hsa-miR-1323, hsa-miR-744-5p, hsa-miR-6738-5p, hsa-miR-18a-5p, hsa-miR-519a-5p,
hsa-miR-489-3p, hsa-miR-606, hsa-miR-5197-3p, hsa-miR-764, hsa-miR-5001-3p, hsa-miR-6838-5p, hsa-miR-1260b, hsa-miR-6511a-5p, hsa-miR-3689a-3p, hsa-miR-130b-3p, hsa-miR-3609, hsa-miR-3689d, hsa-miR-5687, hsa-miR-125a-5p, hsa-miR-4801, hsa-miR-20b-5p, hsa-miR-6868-3p, hsa-miR-3180-5p, hsa-miR-4762-5p, hsa-miR-302d-5p, hsa-miR-7-1-3p, hsa-miR-5586-3p, hsa-miR-223-3p, hsa-miR-3622a-5p, hsa-miR-548aw,
hsa-miR-4684-5p, hsa-miR-3667-3p, hsa-miR-15b-5p, hsa-miR-1343-3p, hsa-miR-766-5p, hsa-miR-642a-5p, hsa-miR-516b-3p, hsa-miR-329-3p, hsa-miR-302c-3p, hsa-miR-4534, hsa-miR-7160-5p, hsa-miR-483-5p, hsa-miR-488-5p, hsa-let-7c-5p, hsa-miR-4731-5p, hsa-miR-659-5p, hsa-miR-4423-5p, hsa-miR-5697, hsa-miR-548o-3p, hsa-miR-625-3p, hsa-miR-29c-3p, hsa-miR-4325, hsa-miR-4751, hsa-miR-578, hsa-miR-7150,
hsa-miR-4446-3p, hsa-miR-6879-3p, hsa-miR-124-3p, hsa-miR-6746-3p, hsa-miR-192-5p, hsa-miR-941, hsa-miR-6860, hsa-miR-508-5p, hsa-miR-132-3p, hsa-miR-367-3p, hsa-miR-101-3p, hsa-miR-6829-3p, hsa-miR-5089-3p, hsa-miR-185-5p, hsa-miR-149-3p, hsa-miR-342-5p, hsa-miR-1972, hsa-miR-4716-3p

microRNA set: cellular response to starvation (GO:0009267)
